Organism: Homo sapiens
Source: ChEA3 tissue library, urinary
Content: genes co-expressed with the factor in samples of this tissue

Co-expressed genes (300):
RPL13AP25, KCNJ4, TSSK2, RPL13AP7, TMEM200C, ARMC5, BAHD1, AC018735.1, C20orf204, WDR24, HNRNPA1P62, BEND3P3, NEURL4, AC003002.6, HNRNPCP6, SUV39H1, RP11-69H7.2, RIOX1, CTC-250P20.2, C3orf80, FAM86KP, GFER, RPS7P1, ZNF710, BEND3P1,
RP11-51L5.3, EEF1DP2, ZFTA, WASHC2FP, ADAMTS7P4, KDM8, RAB40AL, AC213203.1, SLC25A1P5, RP11-403F21.4, FAM90A2P, RPS15P5, FAM86HP, ESRRAP2, KCNK4, GS1-259H13.13, ZNRF2P2, GS1-21A4.2, ZNF598, ZNF536, PPP1R9B, AP002884.2, MANEAL, RP11-508N22.9, YY1,
NOS2, FAM90A12, RP11-134G8.6, ZBTB32, BMS1P7, PDPK2P, STRIP1, TBC1D26, BMS1P21, RP4-614O4.11, RP11-27I1.4, RP11-456J20.1, RP5-875O13.6, CCL27, RP11-407P15.1, ZNF839, ZBTB45, NRG2, RP11-193F5.4, RP11-369J21.13, NRN1L, ALX3, ANTXRL, PKD1P6, FAM86B2,
FAM187B2P, MISFA, RP11-104G3.2, MRPS31P4, PGBD4P3, FBXL19, RP5-937E21.8, ZNF629, CTD-2285G11.1, RP11-213G2.1, E2F4, CYP2G1P, RP11-343C2.9, XX-FW81066F1.2, LARP6, MIPEPP3, PPP2R2D, AC092835.2, C14orf180, PFN1P3, MBLAC1, RP11-402G3.3, ZBTB45P1, RP11-505K9.4, DEFB109D,
AC055876.1, OR52V1P, RP11-77K12.5, RP11-403I13.9, RPL23AP51, CTD-2313N18.7, SRP54-AS1, NOL12, SIGLEC22P, AC016582.2, RP11-119D9.4, RP11-522B15.6, UBXN8, AC090958.5, GLUD1P3, RP11-23J9.6, AC018804.6, ZNF705EP, RP11-727A23.1, SERGEF, RP11-474N8.9, PKD1L3, HNRNPA1P7, PPP1R2P1, SUGT1P1,
POM121L4P, RP11-96L14.7, LGALS9DP, RP11-157L3.6, H3P4, RP11-84A14.6, ZNF574, ANTXRLP1, SMURF2P1, MRPL35P3, SLC25A1P3, RP11-73B2.6, OR6E1P, LMO7DN, RP11-763B22.3, C6orf47, ZSWIM9, FOXD1, INSM1, TEX12, TRGV1, RP11-574K11.31, ZNF705A, SYNJ2BP-COX16, RP11-262H14.11,
BRD3OS, RP11-23J9.7, RP11-236F9.2, CR848007.2, AC130709.1, FAM86FP, SPTLC1P1, PHF24, ANKRD62P1, RP11-123K3.4, CTXN2, TRGV3, ZNF316, FAM238A, AC007272.3, ENPP7P1, RNASE3, CTD-2666L21.1, RP11-382B18.5, RP11-885B4.2, CYP4F25P, GLUD1P2, RP3-511B24.5, IDSP1, OR2A1,
RP11-475I24.9, RP11-795F19.5, OR5AH1P, CENPBD1P, TSTD3P, BTNL10P, OR52H2P, PGA5, AC245100.1, RP11-402G3.5, RP11-266K4.1, RP11-58C22.1, VPS11, TRIM26BP, TDH, FKBP4P6, RPS4XP16, FAM86EP, MBL1P, CCDC196, RP11-50E11.2, LA16C-306E5.2, XXBAC-BPG181B23.6, RP11-301M17.1, ACKR5,
RP11-403P17.5, RP11-586K12.13, AGAP10P, RP11-17M15.2, RPS21P4, ULK4P2, TEX21P, CCDC192, RP11-727A23.8, OR51K1P, AC243587.1, HMGN2P5, RP1-172H20.4, ADIPOR1P2, GCSHP3, REP15, RP3-465N24.5, PRSS51, PFN1P4, TRGV2, C1QTNF9B, NR2E3, RP1-302G2.5, RP11-690I21.3, AC144568.4,
ADAM21, RPL23AP53, RPS3AP34, RP11-119F19.4, FAM90A1, NPPA, RP13-210D15.4, MICE, KRTAP5-2, CDIPTOSP, RPS10P2, PTCHD3P1, NBPF17P, AGAP13P, EEF1A1P2, AC004381.8, CEP164P1, GJD2, PARP4P3, RP11-274B21.12, AC023908.1, RP11-214K3.25, RP11-392E22.5, AC005779.2, SELENON,
RP4-710L4.2, ULK4P3, PSPC1P1, CHRM1, IGHE, RP11-605P22.1, RP11-343C2.7, RP11-134E15.1, KRT18P12, MAZ, C16orf46, HCG27, NXT1P1, ZNF57, ESRRAP1, CTB-33G10.1, BMS1P12, ACOT6, RP11-1223D19.2, CAPN15, GLUD1P6, AC131097.4, ENPP7P3, LINC00674, OR7E47P,
HLA-J, RBM20, OGFOD2, RP11-12A20.13, RP11-303G3.6, PFN1P8, GOLGA8M, RP11-204M4.2, PKNOX2, THTPA, HMGN2P36, RP11-756A22.7, ABHD16A, ZNF703, PDE4DIPP4, AC010547.9, RFPL1, AC027682.1, SPNS1, RP11-244K5.6, RP11-10K17.3, PFN1P6, RP11-697N18.3, GBP1P1, SCAMP1

Transcription factor: SKOR1 (SKI family transcriptional corepressor 1)
